Organism: Homo sapiens
Source: Enrichr library UK Biobank GWAS v1
Set type: genes mapped to variants associated with a trait
Resource: https://www.ukbiobank.ac.uk/tag/gwas/

Genes (140):
- ABHD17C (abhydrolase domain containing 17C, depalmitoylase)
- ACSM5 (acyl-CoA synthetase medium chain family member 5)
- ADAMTS17 (ADAM metallopeptidase with thrombospondin type 1 motif 17)
- AMOTL1 (angiomotin like 1)
- ANKRD50 (ankyrin repeat domain 50)
- ARHGAP9 (Rho GTPase activating protein 9)
- ARID3A (AT-rich interaction domain 3A)
- ASL (argininosuccinate lyase)
- ASPH (aspartate beta-hydroxylase)
- BANF2 (BANF family member 2)
- BCAS1 (brain enriched myelin associated protein 1)
- BCKDHB (branched chain keto acid dehydrogenase E1 subunit beta)
- BCL2A1 (BCL2 related protein A1)
- BCOR (BCL6 corepressor)
- BRWD3 (bromodomain and WD repeat domain containing 3)
- CDCP1 (CUB domain containing protein 1)
- CES5A (carboxylesterase 5A)
- CHORDC1 (cysteine and histidine rich domain containing 1)
- CHRNA7 (cholinergic receptor nicotinic alpha 7 subunit)
- CLDN1 (claudin 1)
- CLEC4G (C-type lectin domain family 4 member G)
- CNOT6L (CCR4-NOT transcription complex subunit 6 like)
- CPSF6 (cleavage and polyadenylation specific factor 6)
- CRPPA (CDP-L-ribitol pyrophosphorylase A)
- CSNK1G3 (casein kinase 1 gamma 3)
- CYYR1 (cysteine and tyrosine rich 1)
- DAPK2 (death associated protein kinase 2)
- DAW1 (dynein assembly factor with WD repeats 1)
- DDX18 (DEAD-box helicase 18)
- DMD (dystrophin)
- DNAAF11 (dynein axonemal assembly factor 11)
- DPYSL4 (dihydropyrimidinase like 4)
- DRD1 (dopamine receptor D1)
- DSC3 (desmocollin 3)
- EFNA5 (ephrin A5)
- EFNB2 (ephrin B2)
- EIF2B3 (eukaryotic translation initiation factor 2B subunit gamma)
- ENC1 (ectodermal-neural cortex 1)
- ETFA (electron transfer flavoprotein subunit alpha)
- FAH (fumarylacetoacetate hydrolase)
- FAT1 (FAT atypical cadherin 1)
- FBXL17 (F-box and leucine rich repeat protein 17)
- FOXF1 (forkhead box F1)
- FOXP1 (forkhead box P1)
- FYN (FYN proto-oncogene, Src family tyrosine kinase)
- GABRG1 (gamma-aminobutyric acid type A receptor subunit gamma1)
- GABRG3 (gamma-aminobutyric acid type A receptor subunit gamma3)
- GCM1 (GCM transcription factor 1)
- GOLGA8A (golgin A8 family member A)
- GPR75-ASB3 (GPR75-ASB3 readthrough)
- HAS2 (hyaluronan synthase 2)
- HMG20A (high mobility group 20A)
- HPCAL1 (hippocalcin like 1)
- IGSF3 (immunoglobulin superfamily member 3)
- INPP4B (inositol polyphosphate-4-phosphatase type II B)
- IRX2 (iroquois homeobox 2)
- ITGB2 (integrin subunit beta 2)
- KCNT2 (potassium sodium-activated channel subfamily T member 2)
- KHDRBS3 (KH RNA binding domain containing, signal transduction associated 3)
- KMT2E (lysine methyltransferase 2E (inactive))
- KPNA1 (karyopherin subunit alpha 1)
- KRABD4 (KRAB domain containing 4)
- LAMA1 (laminin subunit alpha 1)
- LBP (lipopolysaccharide binding protein)
- LDB2 (LIM domain binding 2)
- LEF1 (lymphoid enhancer binding factor 1)
- LUZP2 (leucine zipper protein 2)
- MACC1 (MET transcriptional regulator MACC1)
- MAGEB17 (MAGE family member B17)
- MAGI1 (membrane associated guanylate kinase, WW and PDZ domain containing 1)
- MEIS1 (Meis homeobox 1)
- MID1IP1 (MID1 interacting protein 1)
- MIGA1 (mitoguardin 1)
- MMP13 (matrix metallopeptidase 13)
- MPEG1 (macrophage expressed 1)
- MRM1 (mitochondrial rRNA methyltransferase 1)
- MS4A6A (membrane spanning 4-domains A6A)
- MTAP (methylthioadenosine phosphorylase)
- NAT1 (N-acetyltransferase 1)
- NCKAP1 (NCK associated protein 1)
- NRXN1 (neurexin 1)
- NUCB1 (nucleobindin 1)
- PACRG (parkin coregulated)
- PAG1 (phosphoprotein membrane anchor with glycosphingolipid microdomains 1)
- PDE10A (phosphodiesterase 10A)
- PIEZO2 (piezo type mechanosensitive ion channel component 2)
- PKN2 (protein kinase N2)
- PLEKHO2 (pleckstrin homology domain containing O2)
- PLXDC2 (plexin domain containing 2)
- POMP (proteasome maturation protein)
- PPARGC1A (PPARG coactivator 1 alpha)
- PPP2R2B (protein phosphatase 2 regulatory subunit Bbeta)
- PPP2R5A (protein phosphatase 2 regulatory subunit B'alpha)
- PTCHD1 (patched domain containing 1)
- PTPRT (protein tyrosine phosphatase receptor type T)
- QSOX2 (quiescin sulfhydryl oxidase 2)
- RAB30 (RAB30, member RAS oncogene family)
- RAB6C (RAB6C, member RAS oncogene family)
- RAPGEF6 (Rap guanine nucleotide exchange factor 6)
- RBFOX1 (RNA binding fox-1 homolog 1)
- REEP3 (receptor accessory protein 3)
- RERE (arginine-glutamic acid dipeptide repeats)
- RFPL4B (ret finger protein like 4B)
- RUFY1 (RUN and FYVE domain containing 1)
- SAMD3 (sterile alpha motif domain containing 3)
- SBF2 (SET binding factor 2)
- SCGB2B2 (secretoglobin family 2B member 2)
- SLC12A7 (solute carrier family 12 member 7)
- SLC27A4 (solute carrier family 27 member 4)
- SLC38A6 (solute carrier family 38 member 6)
- SLC39A10 (solute carrier family 39 member 10)
- SLC43A3 (solute carrier family 43 member 3)
- SLITRK1 (SLIT and NTRK like family member 1)
- SMIM21 (small integral membrane protein 21)
- SPOCK1 (SPARC (osteonectin), cwcv and kazal like domains proteoglycan 1)
- STARD8 (StAR related lipid transfer domain containing 8)
- STMN2 (stathmin 2)
- SULF2 (sulfatase 2)
- TBR1 (T-box brain transcription factor 1)
- TENM4 (teneurin transmembrane protein 4)
- THSD4 (thrombospondin type 1 domain containing 4)
- TUSC1 (tumor suppressor candidate 1)
- TYW1 (tRNA-yW synthesizing protein 1 homolog)
- UACA (uveal autoantigen with coiled-coil domains and ankyrin repeats)
- UBE2E1 (ubiquitin conjugating enzyme E2 E1)
- UGP2 (UDP-glucose pyrophosphorylase 2)
- UGT2A2 (UDP glucuronosyltransferase family 2 member A2)
- UNCX (UNC homeobox)
- USP24 (ubiquitin specific peptidase 24)
- UST (uronyl 2-sulfotransferase)
- VANGL1 (VANGL planar cell polarity protein 1)
- VRK1 (VRK serine/threonine kinase 1)
- VSTM2A (V-set and transmembrane domain containing 2A)
- XIAP (X-linked inhibitor of apoptosis)
- ZFHX3 (zinc finger homeobox 3)
- ZFHX4 (zinc finger homeobox 4)
- ZFP64 (ZFP64 zinc finger protein)
- ZIC1 (Zic family zinc finger 1)
- ZIC3 (Zic family zinc finger 3)
- ZNF148 (zinc finger protein 148)

Gene set: Blue cheese intake 102840
